LINC01612
Homo sapiens, Enrichr library lncHUB lncRNA Co-Expression

Set type: genes whose expression correlates most with the named gene across public RNA-seq samples
Resource: https://amp.pharm.mssm.edu/lnchub/

Genes (100):
- MUC20 (mucin 20, cell surface associated)
- VSIG2 (V-set and immunoglobulin domain containing 2)
- CASP6 (caspase 6)
- TSPAN6 (tetraspanin 6)
- BSND (barttin CLCNK type accessory subunit beta)
- ACOX1 (acyl-CoA oxidase 1)
- EPCAM (epithelial cell adhesion molecule)
- ZDHHC3 (zDHHC palmitoyltransferase 3)
- ANKS4B (ankyrin repeat and sterile alpha motif domain containing 4B)
- TMEM45B (transmembrane protein 45B)
- NIPAL1 (NIPA like domain containing 1)
- GPRC6A (G protein-coupled receptor class C group 6 member A)
- PGCKA1 (PDCD10 and GCKIII kinases associated 1)
- OXNAD1 (oxidoreductase NAD binding domain containing 1)
- COX6A1 (cytochrome c oxidase subunit 6A1)
- ACADS (acyl-CoA dehydrogenase short chain)
- PPARG (peroxisome proliferator activated receptor gamma)
- SMIM34 (small integral membrane protein 34)
- CLNK (cytokine dependent hematopoietic cell linker)
- MYZAP (myocardial zonula adherens protein)
- NR1I2 (nuclear receptor subfamily 1 group I member 2)
- SLC67A2 (solute carrier family 67 member 2)
- SLC44A3 (solute carrier family 44 member 3)
- FOXI1 (forkhead box I1)
- LLGL2 (LLGL scribble cell polarity complex component 2)
- CLCNKB (chloride voltage-gated channel Kb)
- ACSL5 (acyl-CoA synthetase long chain family member 5)
- EPB41L4B (erythrocyte membrane protein band 4.1 like 4B)
- GPA33 (glycoprotein A33)
- MRPL16 (mitochondrial ribosomal protein L16)
- LGALS4 (galectin 4)
- MGST2 (microsomal glutathione S-transferase 2)
- HCCS (holocytochrome c synthase)
- BTBD16 (BTB domain containing 16)
- ATP6V1G3 (ATPase H+ transporting V1 subunit G3)
- SDHD (succinate dehydrogenase complex subunit D)
- PPFIBP2 (PPFIB scaffold protein 2)
- ATP10B (ATPase phospholipid transporting 10B (putative))
- KLHL3 (kelch like family member 3)
- TMEM238L (transmembrane protein 238 like)
- PVALB (parvalbumin)
- OXGR1 (oxoglutarate receptor 1)
- NDUFA9 (NADH:ubiquinone oxidoreductase subunit A9)
- HEPACAM2 (HEPACAM family member 2)
- DMRT2 (doublesex and mab-3 related transcription factor 2)
- PPP1R14D (protein phosphatase 1 regulatory inhibitor subunit 14D)
- HADH (hydroxyacyl-CoA dehydrogenase)
- GGT6 (gamma-glutamyltransferase 6)
- SGK2 (serum/glucocorticoid regulated kinase 2)
- TMEM213 (transmembrane protein 213)
- PTPN3 (protein tyrosine phosphatase non-receptor type 3)
- CDX1 (caudal type homeobox 1)
- TSPAN8 (tetraspanin 8)
- PANK1 (pantothenate kinase 1)
- SLC25A5 (solute carrier family 25 member 5)
- CLDN8 (claudin 8)
- UQCRC2 (ubiquinol-cytochrome c reductase core protein 2)
- ETFDH (electron transfer flavoprotein dehydrogenase)
- CDX2 (caudal type homeobox 2)
- PLEKHJ1 (pleckstrin homology domain containing J1)
- FAM3D (FAM3 metabolism regulating signaling molecule D)
- CRB3 (crumbs cell polarity complex component 3)
- HSD11B2 (hydroxysteroid 11-beta dehydrogenase 2)
- SPIRE2 (spire type actin nucleation factor 2)
- TRABD2A (TraB domain containing 2A)
- COX7B (cytochrome c oxidase subunit 7B)
- CFTR (CF transmembrane conductance regulator)
- LGALS3 (galectin 3)
- GCNT4 (glucosaminyl (N-acetyl) transferase 4)
- VDAC1 (voltage dependent anion channel 1)
- KLK15 (kallikrein related peptidase 15)
- DNASE1 (deoxyribonuclease 1)
- ZDHHC23 (zDHHC palmitoyltransferase 23)
- ERP27 (endoplasmic reticulum protein 27)
- XK (X-linked Kx blood group antigen, Kell and VPS13A binding protein)
- ESRRA (estrogen related receptor alpha)
- PACRG (parkin coregulated)
- ETFA (electron transfer flavoprotein subunit alpha)
- COX5A (cytochrome c oxidase subunit 5A)
- ST14 (ST14 transmembrane serine protease matriptase)
- SUCLG2 (succinate-CoA ligase GDP-forming subunit beta)
- PLA2G4F (phospholipase A2 group IVF)
- PPA2 (inorganic pyrophosphatase 2)
- SLC9A2 (solute carrier family 9 member A2)
- CCRL2 (C-C motif chemokine receptor like 2)
- SMAGP (small cell adhesion glycoprotein)
- HMGCS2 (3-hydroxy-3-methylglutaryl-CoA synthase 2)
- BCKDHB (branched chain keto acid dehydrogenase E1 subunit beta)
- SLC2A8 (solute carrier family 2 member 8)
- CYCS (cytochrome c, somatic)
- UQCRC1 (ubiquinol-cytochrome c reductase core protein 1)
- MCRIP2 (MAPK regulated corepressor interacting protein 2)
- ZDHHC6 (zDHHC palmitoyltransferase 6)
- SOWAHB (sosondowah ankyrin repeat domain family member B)
- ATP6V0D2 (ATPase H+ transporting V0 subunit d2)
- ATP6V0A4 (ATPase H+ transporting V0 subunit a4)
- LARS2 (leucyl-tRNA synthetase 2, mitochondrial)
- TMEM141 (transmembrane protein 141)
- LOC107983987 (small integral membrane protein 34B)
- ANKDD1B (ankyrin repeat and death domain containing 1B)
